Organism: Homo sapiens
Source: Enrichr library Rummagene kinases
Set type: gene sets mined from supplementary tables of open-access papers
Resource: https://rummagene.com/

Genes (23):
ARID5B, BMPR1A, CCND1, FGF19, FGF3, FGF4, FGFR2, GATA3, HRAS, IGF2, LMO1, MEN1, MYOD1, PAK1, PTEN, RET, RPS6KA4, RPS6KB2, SDHAF2, SUFU, TCF7L2, TET1, WT1

Gene set: PMC4858130-CJP2-2-09-s002.xlsx-Genes-Supplementary Material 1- MSK-IMPACT-covered Genes With Canonical Exonic Coordinates SIK1
Study: PMC4858130
